Organism: Homo sapiens
Source: Harmonizome dataset GeneRIF Biological Term Annotations
Set type: biological term
Association: gene-biological term associations from literature-supported statements describing functions of genes
Measurement: association by literature curation

Genes (7):
AVP, AVPR1A, AVPR2, F8, FGB, OXTR, VWF

Set: desmopressin
A synthetic analogue of vasopressin in which 3-mercaptopropionic acid replaces the cysteine residue at position 1 and D-arginine replaces the residue at position 8. An antidiuretic, it increases urine concentration and decreases urine production, and is used (usually as the trihydrate of the acetic acid salt) to prevent and control excessive thirst, urination, and dehydration caused by injury, surgery, and certain medical conditions. It is also used in the diagnosis and treatment of cranial diabetes insipidus and in tests of renal function. (Chemical Entities of Biological Interest Ontology, CHEBI_4450)
